decreased histone H3-K9 trimethylation at centromere inner repeat during vegetative growth
Schizosaccharomyces pombe, PomBase single-locus phenotype annotations

A cellular process phenotype observed in the vegetative growth phase of the life cycle in which the trimethylation of lysine at position 9 of histone H3 in centromere inner repeat regions occurs to a lower extent than normal.

Identifier: FYPO:0000884
Synonyms: decreased histone H3 K9 trimethylation at centromere inner repeat during vegetative growth; decreased histone H3-K9 trimethylation at centromere imr during vegetative growth; decreased histone H3K9 trimethylation at centromere inner repeat during vegetative growth; decreased histone H3K9me3 at centromere inner repeat during vegetative growth; decreased histone lysine H3 K9 trimethylation at centromere inner repeat during vegetative growth; reduced histone H3-K9 trimethylation at centromere inner repeat during vegetative growth
Parent terms: is a abnormal histone H3-K9 trimethylation at centromere inner repeat during vegetative growth; is a decreased histone H3-K9 trimethylation at centromere during vegetative growth

Genes whose perturbation gives this phenotype (3):
- ers1 (RNA-silencing factor Ers1): ers1delta (deletion, reporter gene assay) PMID:18658154
- mlo3 (RNA-binding protein Mlo3): mlo3delta (deletion, Chromatin immunoprecipitation experiment) PMID:30652128
- msc1 (Swr1 complex histone demethylase subunit Msc1): msc1delta (deletion, Chromatin immunoprecipitation experiment) PMID:19164572
